microRNA set: glutamine metabolic process
Species: Mus musculus
Database: miEAA, miRPathDB GO Biological process mature

microRNAs (1):
mmu-miR-653-5p
